Organism: Mus musculus
Source: Enrichr library MGI Mammalian Phenotype 2017
Set type: genes associated with a phenotype

Genes (14):
- Ccl11 (C-C motif chemokine ligand 11)
- Ccr6 (C-C motif chemokine receptor 6)
- Chi3l1 (chitinase 3 like 1)
- Hpse (heparanase)
- Il13 (interleukin 13)
- Il21r (interleukin 21 receptor)
- Il4 (interleukin 4)
- Kdm6b (KDM1 lysine (K)-specific demethylase 6B)
- Ltb4r1 (leukotriene B4 receptor 1)
- Ptgdr2 (prostaglandin D2 receptor 2)
- Retnlb (resistin like beta)
- Selp (selectin, platelet)
- Stat6 (signal transducer and activator of transcription 6)
- Tpsab1 (tryptase alpha/beta 1)

Gene set: MP:0008723 impaired eosinophil recruitment
